Lipoprotein Catabolic Process (GO:0042159)
Homo sapiens, Enrichr library GO Biological Process 2026

Set type: genes annotated to a Gene Ontology biological process
Resource: http://www.geneontology.org/

Genes (9):
- ABHD10 (abhydrolase domain containing 10, depalmitoylase)
- ABHD17A (abhydrolase domain containing 17A, depalmitoylase)
- ABHD17B (abhydrolase domain containing 17B, depalmitoylase)
- ABHD17C (abhydrolase domain containing 17C, depalmitoylase)
- APOC2 (apolipoprotein C2)
- CTSD (cathepsin D)
- LYPLA1 (lysophospholipase 1)
- NOTUM (notum, palmitoleoyl-protein carboxylesterase)
- PPT1 (palmitoyl-protein thioesterase 1)
